Organism: Mus musculus
Source: Enrichr library Allen Brain Atlas
Set type: genes expressed above or below the brain average in a brain structure
Resource: http://www.brain-map.org/

Up-regulated or higher (301):
Abca12, Abcc12, Accs, Adamts1, ADH1C, Adhfe1, Adrb2, Ahnak, Aif1l, Akr1b10, Aldh1a1, Aldh3a1, Alg14, Alg9, Alox15, Ankrd61, Ano1, Arg1, Arhgap19, Arhgap23, Arhgap4, Arl9, Arpc1b, Arrdc5, Arsk,
Asf1b, Aspn, Avpr2, B3gnt8, Bcs1l, Birc3, Bmal2, Bmx, Bnipl, Bpifb4, Bpifb6, Btc, C11ORF53, C19ORF81, C2, C6ORF211, Capza3, Ca3, Catsper3, Cav1, Ccl22, Ccl24, Ccna1, Ccnb1, Ccs,
Cd209a, Cd247, Cd320, Cd74, Cd79b, Cdc14a, Cdc42ep5, Cdkal1, Cdkl4, Ceacam20, Cfh, Cftr, Chrnb1, Cngb3, Cnn1, Col1a2, Colec10, Commd8, Cpvl, Creb5, Crispld2, Crx, Cryba1, CSHL1, Cst11,
Scp2, Cxcl2, Cyp1b1, Cyp2e1, D2hgdh, Dcdc2a, Det1, Dmrt3, Dpy19l2, Duoxa1, Dusp19, Eaf2, Ebf2, Efcab5, Efhd1, Enam, Eno4, Erich6b, Fam171a2, Fbln1, Fbxl4, Fbxo32, Fez2, Fgd6, Fgfbp1,
Fgfr4, Fgr, Fhl5, Foxf1, G3bp1, Galk1, Galnt5, Gdpd3, Gfi1, Gfpt2, Ggcx, Ghrl, Gjb3, Gk2, Gnb1l, Gngt1, Gngt2, Gnpda2, Gpat2, Gpr142, Gpr55, Gpr65, Gpx5, Grhpr, Grin2d,
Grn, Gtf2a2, Gtpbp10, Gys1, Gys2, Heca, Hepacam2, Hgd, Hhat, HIST2H3A, Hjv, Hmg20b, Hormad1, Hoxc10, Htr3b, Iapp, Icam1, Igf2, Il13ra2, Il1f10, Il1rl1, Il1rl2, Il21, Irf8, Itgb5,
Itih2, Itih5, Kbtbd12, Kctd5, Kdm2b, Kel, Klkb1, Krt14, Kyat1, Lamb2, Laptm5, Ldlrad3, Leo1, Letmd1, Lipm, Lmbr1l, LOC100129520, LOC81691, Lrfn3, Lsm12, Lsm2, MAGEA11, Magohb, Magt1, Marveld2,
Mat1a, Matn1, Mfsd2a, Morn5, Mrpl21, Msln, Mtrr, Mybl1, Myl9, Mylk, Myom1, Nadsyn1, Nedd9, Nek5, Neurog3, Nfkb2, Nfu1, Nfyc, Nhlh1, Nipsnap3a, Nkain4, Nkg7, Notch3, Npc1l1, Nphp1,
Nrap, Nrg4, Nudcd1, Nudt1, Nup42, Odam, Opn1mw, P2ry10, P2ry2, Pafah2, Papln, Parp12, Pcdhb14, Ggt1, Pign, Plod1, Pms1, Pnpla2, Pold2, Popdc2, Pou5f1, Ppih, Prmt6, Prr11, Ptger1,
Pygl, Rab8a, Rasip1, Rassf2, Reg4, Retsat, Rgs1, Rhog, Rida, Rnf213, Rps13, Rps27l, Rsbn1l, S1pr3, Sack1b, Sass6, Cd36, Sdr16c5, Sema4d, Serping1, Serpini2, Sft2d2, Sgk2, Shroom1, Slamf7,
Slc16a3, Slc22a6, Slc28a3, Slc6a12, Slc6a3, SLCO1A2, Smarca4, Spata9, Srpk3, Surf6, Suv39h2, Syt15, Sytl4, Tars1, Tas1r1, Tasp1, Tcf21, Tfcp2l1, Tgfb1, Tgfb1i1, Thbd, Timd4, Timp3, Tlr2, Tmc1,
Tmem100, Tmem125, Tmem229a, Tmem38b, Tmtc4, Tnfrsf14, Tnfrsf17, Trim50, Trim68, Tslp, Ttll12, Ube2g2, Upk3b, Uxt, Vav1, VN1R4, Vsig2, Vwa1, Vwf, Wdr46, Wfdc8, Ythdf2, Zbtb11, Zfp263, Zfp42,
ZNF627

Down-regulated or lower (300):
Stac2, Ctsb, Mapre3, Sncb, Tbc1d9b, Kcnk7, Pink1, Unc80, Pak1ip1, Nell2, Tmub2, Adgrl3, Tle5, Atp1a1, Pkd1, Dlx3, Rtl5, Nlgn2, Gprasp1, Reep2, Atg2b, Pgrmc2, Trim44, Garnl3, Hoxc9,
St8sia4, Cdk10, Cdh2, Setdb1, Ptprn, Kcnc1, Secisbp2, Zfp451, Sbds, Mfsd12, Dennd5b, Npvf, Plk5, Tbcb, Glipr2, Vps13b, Mrpl44, Rpl13a, Tcf20, Kansl3, Zmym5, Huwe1, Topors, Uggt2, Epha6,
Kif24, Slc35f3, Atp6ap2, Pdap1, Tada3, Ccdc47, Mid1, Kctd20, Atp5f1a, Baz1b, Zeb1, Rhot1, Dnajc27, Tceal6, Scrn1, Zfp365, Hgs, Arhgef17, Fxr1, Fktn, Mtmr3, Gabarapl1, FCGR1A, Nmnat2, Cdk12,
Kynu, Mapk10, Fgf14, Prpf38b, Lrpap1, Pramel13, Khdrbs2, Cpsf1, Caskin1, Ubtf, Syp, Dctn1, Hdac3, Ptprs, Evx1, Wdr77, Usp36, Morf4l2, Wnt8a, Rab21, Chchd2, Atp5pb, Ndufa1, Vrk1, Sergef,
Ca11, Cpsf7, Synj2bp, Fer1l5, Spag9, Atp6v1c1, Eif3h, Large1, Cwc22, Cog7, Cadm3, Adam15, Nsg1, Atp5mc3, Rwdd2a, Prepl, Trim2, Dydc2, Ifit2, Gria4, Ldha, Slc43a3, Sez6l, LOC728392, Cbln4,
Acsl4, Rsph6a, Shank2, ZNF23, Ogfod2, Uba2, Pigx, Rtn1, Trub1, Ppp3ca, Tspan3, Ube2c, Ganab, Snrpd1, Cuedc2, Sf3a3, Slc1a2, Nrg3, Glipr1l2, Gripap1, Def8, Kat2a, Rasa1, Kansl2, Mthfs,
Gas2l3, Qsox2, D5Ertd579e, Rab14, Pdcd6, Safb, Tcea2, Nt5dc3, Sorcs1, Rpl27a, Acvr1b, Eif4g3, Dtx3, Ift88, Gpi1, Chd8, Eif3d, Arhgap44, Omd, Klhdc2, UTP14C, Adprh, Ca8, Stk32c, Matn3,
Scg5, Smyd2, Gapdh, Ppp2r2c, Sdhb, Adam21, Flrt3, Ralgapb, Amigo1, Srsf1, Pabpn1, Trio, Akap6, Umodl1, Grip1, Fxr2, Vdac1, Cnbp, Cntnap2, Inpp4a, Tk2, Vstm2b, Srp72, Map3k12, Klc1,
Zmym3, Myo5a, Qrich1, Mfsd11, Zfr2, Tpd52l2, Atp6ap1, Ap3b2, Ube2l3, Zfyve27, Rnf112, Plbd2, Igf2r, Drc7, Ssr4, Sf3b1, Rab28, Gdpd1, REG1B, Dbn1, Fhl1, Bub3, Grik2, Nxf1, Atp6v0c,
Tmem201, Fstl4, Ttc1, Sh2b1, FAM127C, Actr1b, Afg3l2, Man1b1, Ntaq1, Mcm3ap, Rangap1, Rb1, C11ORF58, Cdh18, Ophn1, Pspc1, Polr3b, Sult4a1, Oxnad1, Urm1, P4htm, Cacna1g, Tbk1, Dlg5, Mtch1,
Arf4, Marchf6, Ruvbl1, Ywhaz, Cntfr, Clk2, Cdc50a, Gabbr1, Sntg1, Hnrnpc, Prkar1a, Timm13, Hprt1, Tmod1, Preb, Celsr3, Upf3a, Tm2d2, Dagla, Psme3ip1, Atp5po, Hus1b, Stox2, Sra1, Gfra2,
Kbtbd11, Ddost, Rps2, Eif2s2, Shc4, Apbb3, Ap3d1, Nsmce4a, Katnal2, Fam120b, Kif2a, Sesn3, Snrpn, Psme1, Myo9b, Lin9, INS, Sphkap, Tmem59, L3mbtl3, Snx33, Wsb2, Ywhah, Lrrc24, Pcm1

Gene list: r1 part of lateral pontine nuclei
